Organism: Homo sapiens
Source: Enrichr library DGIdb Drug Targets 2024
Set type: protein targets of a drug or compound
Resource: https://dgidb.org/

Genes (16):
AR ATAD5 CBX1 CYP2D6 DRD2 EHMT2 GMNN HTT IDH1 KCNH2 KDM4A MPHOSPH8 NPSR1 SMAD3 THPO XBP1

Set: FLUSPIRILENE
